Fetal Development-L2-Kidney-Metanephric Cells
Homo sapiens, Enrichr library Azimuth 2023

Set type: marker genes of a cell type
Resource: https://azimuth.hubmapconsortium.org/

Genes (9):
BMPER, EYA1, GPC3, HMGA2, ITGA8, PAX2, PTPN14, TRABD2B, WT1
